# PALMITOYLCARNITINE

Organism: Homo sapiens
Source: DSigDB
Evidence: text mining of abstracts

Genes named with it (3):
- DHDDS (dehydrodolichyl diphosphate synthase subunit): PMID 20484007, 23462540, 21827638, 24005252, 24458744, 24780397
- ATP8A2 (ATPase phospholipid transporting 8A2): PMID 24803465, 21186378, 24625643, 22342406, 23308110, 23785078
- INS (insulin): PMID 22898252, 22342406, 20083620, 24601726, 23820622, 23624629
